THRA (thyroid hormone receptor alpha)
Homo sapiens, ChEA3 tissue library, adipose

Content: genes co-expressed with the factor in samples of this tissue

Co-expressed genes (300):
TMEM94, IQSEC2, GIT1, EFNB1, TMEM63B, ZNF362, ZMYM3, CABLES1, USP19, RNF44, TOM1L2, NADK, SLC16A11, TLE1P1, PRX, KLC4, ZBTB4, DYRK1B, IGSF8, AKT2, ABCA3, ZDHHC3, TBKBP1, UNC45A, TRIM3,
WFS1, AAMP, ASCC2, OGDH, TMEM238, TLE1, PC, ALDH4A1, MAP4K2, H3P6, HDAC5, IPO13, BCL9, SLC25A23, RCE1, FAM222B, ITGA7, TMEM143, GTF3C5, MINK1, PRKACA, PI4KB, PYGO2, TBC1D10A, SCDP1,
ZBTB7B, DAG1, AKT1, NFYC, SLC25A35, BAG6, SLC6A8, RAB4B, NLRX1, ZNF513, RP11-548K23.11, RP11-267D19.2, ACE, RP11-691N7.6, CRIP3, EGLN2, PRPF40B, MYT1, POLG, ZNF821, EXOC3L4, RP11-472B18.1, TUBB2A, TYRO3, CTD-2135J3.4,
SLC27A1, COQ8B, TBX4, CTB-52I2.4, PEBP1P2, AGER, GPX1P1, LRRC10B, RP11-340I6.6, DMPK, FBXL14, UBBP2, UBQLN4, HSPA1L, PDK2, EEF1DP5, XXBAC-B444P24.10, MAPRE3, CTBP2P7, RP11-64K7.1, MED24, MMP15, RXRA, GPER1, GALT,
NPR1, SLC25A42, TEF, QRICH1, EEF1A1P38, RP11-42O15.2, EIF3LP3, RP11-172C16.4, PPP1R12C, FAM53B, AC111200.7, AHCYP7, SLC25A4, IDH3G, RP11-666O2.5, TINAG, GMCL2, RP11-85G20.2, MAPK11, MBD6, CYP2D7, ARAF, ZFTRAF1, RP11-361A23.3, STRN4,
PFN1P1, AC026271.5, LYPLA2, FLT4, ANP32AP1, TMEM164, SEPTIN7P7, BTF3L4P1, AC016772.4, GYG1P3, TECRP2, RP4-764D2.1, RP11-90H3.1, LAPTM4BP2, STAT5A, CYCSP48, EXOC7, VEZF1P1, IGBP1P4, SEPHS1P4, B3GAT3P1, ABCG4, EEF1A1P24, RP11-7D5.2, SETP1,
RAB6C, VDAC1P10, SNTA1, DYNLL1P3, ATP5F1AP7, GSTA7P, ZFYVE9P1, RP11-643G16.3, NDUFV1, ABCD1, SP3P, RP1-22N22.1, RP5-934G17.6, CTD-2102P23.1, NPM1P52, RP13-75G22.1, RP5-854E16.2, PAICSP2, RPL10L, IMMTP1, RP1-3E10.2, EEF1A1P10, PHB1P21, HSPD1P8, CASZ1,
RP11-77P16.1, RP11-286H14.4, TMEM129, RP11-759L5.2, RP5-972B16.2, AC125238.2, RPS4XP19, TMPOP2, DDX6P1, ELOVL1, PA2G4P2, CRTC2, RPS19P1, CTD-2122P11.1, RANP5, HSPD1P2, RP4-580O19.2, YWHABP1, MRPL2P1, VDAC1P5, KRT18P43, IMPDH1, CBX3P4, NACA3P, TECR,
SNX6P1, EIF5AP2, USP21, MEMO1P3, HNRNPKP1, CYP2F2P, RPL29P24, KRT19P1, RP13-347D8.1, FXR2, YWHAQP7, TNRC18P2, RBMXP1, VTI1BP3, CTC-448F2.3, SFTA3, TBCAP1, ATP5F1BP1, COX5BP1, NKX2-1, AC008265.2, SMAD6, SEC14L3, ABCF2P1, AC016716.1,
RP11-385M4.2, CTD-2538A21.1, ATP6V1E1P1, EEF1A1P16, OLA1P1, ABCD1P5, FOXJ1, RP11-30M20.1, FOXA1, CHTF8P1, DNAI2, AC017079.3, TUBB4BP2, DCAF8L2, UBE2WP1, SBF1P1, RPL5P29, GOLM2P1, RP11-369G6.2, CTD-2501O3.2, CNOT7P1, RP11-215P8.1, FURIN, RPS4XP7, RP11-129H15.4,
GS1-309P15.4, RP11-343B5.1, HSPD1P7, RP13-88F20.1, RP11-347H15.2, ST13P18, RPL5P8, RP11-458F8.3, ARL2BPP2, RP1-136J15.5, PTMAP8, JUP, PPP1R14BP2, SLC25A5P1, RP11-389O22.4, CCNQP1, AC017081.2, RPL3P2, RP11-265B8.5, SLC31A1P1, SUCLA2P3, UBBP4, RP11-272G22.2, CTD-2200P10.1, CELSR2,
YWHAEP5, TBPL2, MTND5P10, CTD-2061E19.1, MAP1LC3A, RP3-406A7.3, SAP30BP, AC108039.1, CTC-471J1.10, IMPDH1P11, AC068137.13, EEF1A1P15, RP11-77I22.4, EEF1A1P7, CCT5P2, VPS35P1, C1DP2, NR1D1, RP11-543B16.2, SLC25A10, RP11-440K22.1, AC009413.2, CTB-85P21.1, RP11-524L6.2, ENTR1P2
